Organism: Mus musculus
Source: miEAA, GO Annotations indirect mature

microRNAs (34):
- mmu-miR-216b-5p
- mmu-miR-669o-3p
- mmu-miR-17-5p
- mmu-miR-466f-3p
- mmu-miR-425-5p
- mmu-miR-466l-5p
- mmu-miR-466j
- mmu-miR-216a-5p
- mmu-miR-466d-5p
- mmu-miR-210-3p
- mmu-miR-592-5p
- mmu-miR-410-3p
- mmu-miR-211-5p
- mmu-miR-5123
- mmu-miR-466h-5p
- mmu-miR-344e-3p
- mmu-miR-669b-5p
- mmu-miR-669a-3-3p
- mmu-miR-204-5p
- mmu-miR-669m-5p
- mmu-miR-466n-5p
- mmu-miR-669a-3p
- mmu-miR-126a-5p
- mmu-miR-362-3p
- mmu-miR-344d-3p
- mmu-miR-1912-3p
- mmu-miR-343
- mmu-miR-466i-5p
- mmu-miR-466k
- mmu-miR-3473c
- mmu-miR-466i-3p
- mmu-miR-669n
- mmu-miR-466m-5p
- mmu-miR-329-3p

microRNA set: striated muscle tissue development (GO:0014706)
